Relations of Homo sapiens CLDN8 in MSigDB transcription factor motif sets, through Pathway Commons

CLDN8 has its expression controlled by CEBPA; FOXA1; FOXD3; FOXF2; FOXI1; FOXJ1; FOXJ2; FOXL1; FOXQ1; GFI1; MYB; PRRX2; STAT5B; TCF3.